RNA methyltransferase activity
Danio rerio, Gene Ontology annotations

Catalysis of the transfer of a methyl group from a donor to a nucleoside residue in an RNA molecule.

Identifier: GO:0008173
Parent terms: is a methyltransferase activity; is a catalytic activity, acting on RNA
Child terms with annotated genes: methyltransferase cap1 activity (2); mRNA methyltransferase activity (7); tRNA methyltransferase activity (19); rRNA methyltransferase activity (12); RNA 2'-O-methyltransferase activity (4); snRNA methyltransferase activity (1); methyltransferase cap2 activity (1); RNA 5'-gamma-phosphate methyltransferase activity (1)
Aspect: molecular function
Evidence codes: IBA biological aspect of ancestor; IDA direct assay; IEA electronic annotation; ISS sequence or structural similarity

Genes annotated directly (5):
- henmt1 (HEN methyltransferase 1): enables, IDA PMID:20859253; IEA; IBA
- mettl4 (methyltransferase 4, N6-adenosine): enables, IBA
- bcdin3d (BCDIN3 domain containing): enables, ISS; IBA
- mettl3 (methyltransferase like 3): enables, ISS
- mepcea (methylphosphate capping enzyme a): enables, ISS; IBA

Genes annotated directly: enables, IEA (16):
cmtr1, cmtr2, mepceb, mettl2a, mettl8, mrm1, mrm3a, mrm3b, nop2, nsun3, nsun5, nsun6, tarbp1, thumpd2, thumpd3, trmt2b

Further genes annotated to more specific terms (26):
mettl1, dimt1l, trmt5, ftsj3, tfb1m, trmt1l, trmt11, trmt44, tyw3, pcif1, fdxacb1, alkbh8, mettl5, tyw2, mettl25b, trmo, ftsj1, trmt10c, trmt10a, mettl16, trmt61b, trmt10b, mettl14, hpda, rnmt,
trmt1
